Structure: second optic chiasma
Species: Drosophila melanogaster
Database: Alliance of Genome Resources curated wild-type expression
Description: Chiasma lying between the medulla and the lobula/lobula plate of the optic lobe (Ito et al., 2014). Between the medulla and the lobula, neuronal fibers reverse their order, inverting the anterior-posterior axis of the visual field (Ito et al., 2014; Shinomiya et al., 2019). Between the medulla and lobula plate and between the lobula and lobula plate, fibers run in parallel, conserving the axes of the visual field (Shinomiya et al., 2019). Neurons traveling between the medulla and lobula complex form around 25-30 fiber bundles of varying widths, and neurons traveling between the same two neuropil columns do not necessarily fasciculate with the same bundle (Shinomiya et al., 2019). Neurons traveling between the lobula and lobula plate form sheet-like structures, neurons from the medulla bundles also merge into these sheets (Shinomiya et al., 2019). Sheets and bundles are wrapped by glial processes (Shinomiya et al., 2019). Approximately 20,000 neurons pass through each second optic chiasma (Shinomiya et al., 2019).
Identifier: FBbt:00003922
Synonyms: inner optic chiasm; OCH2; second optic chiasm
Parent terms: is a optic chiasma

Genes expressed here (25):
- Flo1 (Flotillin 1): (adult stage, immunohistochemistry) PMID:16154361
- Flo2 (Flotillin 2): (adult stage, immunohistochemistry) PMID:16154361
- gce (germ cell-expressed bHLH-PAS): (adult stage, in situ reporter) PMID:28522854
- Mef2 (Myocyte enhancer factor 2): (adult stage, in situ reporter) PMID:18446784
- Met (Methoprene-tolerant): (adult stage, in situ reporter) PMID:28522854
- Myo61F (Myosin 61F): (adult stage, immunohistochemistry) PMID:17855510
- NaCP60E (Na channel protein 60E): (adult stage, immunohistochemistry) PMID:12488978
- Rab1 (Rab1): (pupal stage P6, in situ reporter) PMID:22844416; (pupal stage P7, in situ reporter) PMID:22844416
- Rab10 (Rab10): (pupal stage P6, in situ reporter) PMID:22844416; (pupal stage P7, in situ reporter) PMID:22844416
- Rab11 (Rab11): (pupal stage P6, in situ reporter) PMID:22844416; (pupal stage P7, in situ reporter) PMID:22844416
- Rab18 (Rab18): (pupal stage P7, in situ reporter) PMID:22844416; (pupal stage P6, in situ reporter) PMID:22844416
- Rab19 (Rab19): (pupal stage P6, in situ reporter) PMID:22844416; (pupal stage P7, in situ reporter) PMID:22844416
- Rab2 (Rab2): (pupal stage P6, in situ reporter) PMID:22844416; (pupal stage P7, in situ reporter) PMID:22844416
- Rab21 (Rab21): (pupal stage P6, in situ reporter) PMID:22844416; (pupal stage P7, in situ reporter) PMID:22844416
- Rab23 (Rab23): (pupal stage P6, in situ reporter) PMID:22844416; (pupal stage P7, in situ reporter) PMID:22844416
- Rab35 (Rab35): (pupal stage P7, in situ reporter) PMID:22844416; (pupal stage P6, in situ reporter) PMID:22844416
- Rab39 (Rab39): (pupal stage P6, in situ reporter) PMID:22844416; (pupal stage P7, in situ reporter) PMID:22844416
- Rab4 (Rab4): (pupal stage P7, in situ reporter) PMID:22844416; (pupal stage P6, in situ reporter) PMID:22844416
- Rab5 (Rab5): (pupal stage P7, in situ reporter) PMID:22844416; (pupal stage P6, in situ reporter) PMID:22844416
- Rab6 (Rab6): (pupal stage P6, in situ reporter) PMID:22844416; (pupal stage P7, in situ reporter) PMID:22844416
- Rab7 (Rab7): (pupal stage P7, in situ reporter) PMID:22844416; (pupal stage P6, in situ reporter) PMID:22844416
- Rab8 (Rab8): (pupal stage P7, in situ reporter) PMID:22844416; (pupal stage P6, in situ reporter) PMID:22844416
- RabX1 (RabX1): (pupal stage P6, in situ reporter) PMID:22844416; (pupal stage P7, in situ reporter) PMID:22844416
- RabX4 (RabX4): (pupal stage P6, in situ reporter) PMID:22844416; (pupal stage P7, in situ reporter) PMID:22844416
- RabX6 (RabX6): (pupal stage P7, in situ reporter) PMID:22844416; (pupal stage P6, in situ reporter) PMID:22844416
